Organism: Gallus gallus
Source: Gene Ontology annotations
Aspect: biological process
Evidence codes: IEA electronic annotation

Genes annotated directly (2):
- EPDR1 (ependymin related 1): involved in, IEA
- QKI (QKI, KH domain containing RNA binding): involved in, IEA

GO term: myofibroblast contraction
The actin filament-based process in which cytoplasmic actin filaments slide past one another resulting in contraction of a myofibroblast.
Identifier: GO:1990764
Synonyms: MF contraction; MFB contraction
Parent terms: is a actin-mediated cell contraction
